# lung epithelium

Organism: Homo sapiens
Source: TISSUES (Jensen lab), knowledge channel; confidence from 1 to 5
Aspect: BrendaTissueOBO

Genes annotated directly: confidence 4, UniProtKB-RC (5):
- AKAP14 (A-kinase anchoring protein 14)
- ATG9A (autophagy related 9A)
- DEFB103A (defensin beta 103A)
- DEFB103B (defensin beta 103B)
- WWC2 (WW and C2 domain containing 2)

Identifier: BTO:0001653
Parent terms: is a respiratory epithelium; part of lung
Child terms with annotated genes: lung endothelium (2)
